Organism: Homo sapiens
Source: Enrichr library DisGeNET
Set type: genes associated with a disease
Resource: https://www.disgenet.org

Genes (37):
ACTA1, ANO5, ATP2A1, BAG3, CFL2, CHD7, CRYAB, DCTN4, DES, DMD, DNAJB6, FHL1, FLNC, FN1, GFAP, GSN, GTF2H1, HMBS, KHDRBS1, KLHL40, KY, LDB3, LMNA, MYOT, NUP62,
PDLIM5, PLN, PSME1, PYROXD1, SQSTM1, SYNM, TARDBP, TTN, UCHL1, WASHC5, XIRP1, XIRP2

Gene set: Myofibrillar Myopathy
